Organism: Homo sapiens
Source: Harmonizome dataset DGIdb Drug Targets 2026
Set type: drug
Association: protein-drug associations by data aggregation and curation
Measurement: association by data aggregation

Genes (21):
EDN3, EREG, LIPE, AKR1C1, EPO, AMH, LHCGR, LIF, FSHR, GHRL, CXCL10, SLCO2B1, CCN2, TAC1, APOE, IL2RA, IL2, BAX, ABCG2, APEX1, MAPK1

Gene list: CHORIOGONADOTROPIN ALFA
Link: https://dgidb.org/results?searchType=drug&searchTerms=CHORIOGONADOTROPIN ALFA
